Organism: Drosophila melanogaster
Source: FlyEnrichr library GO Biological Process GeneRIF Predicted zscore
Set type: genes predicted for the term from their co-expression with genes already linked to it

Genes (11):
- Cbp80 (cap binding protein 80)
- Chro (Chromator)
- CtBP (C-terminal Binding Protein)
- egg (eggless)
- HDAC1 (Histone deacetylase 1)
- pnut (peanut)
- Prp40 (pre-mRNA processing factor 40)
- pzg (putzig)
- shg (shotgun)
- tgo (tango)
- wls (wntless)

Set: negative regulation of cell fate specification (GO:0009996)
